Transcription factor: ZNF280A (zinc finger protein 280A)
Species: Homo sapiens
Database: ChEA3 tissue library, brain
Content: genes co-expressed with the factor in samples of this tissue

Co-expressed genes (300):
RP11-236F9.2, ACTP1, RP11-1221G12.2, RP11-727A23.8, RP11-434I12.5, XRN2, GAPDHP46, SOCS5P3, DNM1P28, RP11-641C17.2, INTS13, TRPC4, RHOT1P3, RP11-395A23.1, DCAF12, SNTB2, ADGRL4, ITPRIP, ZNF133, RP11-562I5.1, MTMR2, DPY19L2P4, ARFIP1, OR2H5P, PTGFRN,
AC004076.9, AMYP1, TSPY10, EDEM2, ERCC3, OR1E1, ADAT1, AC093084.1, SMC2, CBX5, RP11-77K12.1, CARS1P1, TYW5, RPS27P22, LYPLA1P2, RPL32P33, MXD1, RP1-321E8.5, ABITRAMP1, SEPTIN2, CTB-52I2.4, RPS10P21, SNX5, RCAN3, TUBB3P2,
ACTG1P11, ACTG1P2, BCAT1, ANXA2P1, UGT3A1, RP11-353J17.3, PDS5B, CNEP1R1, PARPBP, CLDN2, DCDC2, P3H3, H1-7, SETP14, FIGNL1, RP11-342M1.7, ENTPD7, RHOF, AL590762.7, DEFT1P2, LPP, GPHA2, GHC-1077H7.2, RPL7AP57, TRBC2,
CH17-38B12.4, TCERG1, AC067945.3, TXLNA, HS3ST3B1, RSL24D1P3, HNRNPA1P4, RP11-567M21.3, CT47A11, PKHD1, SLC10A3, MTND2P8, RIOK3, KRT19P1, RP11-381O7.3, ACTB, BDP1P, APC, KRT18P24, AC108925.1, NR6A1, BMP2, RP11-74D7.1, ZDHHC11, RPL21P8,
CES5AP1, RP4-730K3.3, LIX1L, ABCC6, FERMT2, RP11-475E11.9, MCRIP2P1, PCOLCE2, RP11-79D8.2, RP11-589M4.4, RP11-29B11.5, CD40, RP11-23F23.3, RRP1B, HSPA8P16, ZNF826P, RBBP4P1, CALCOCO2, TULP1, SSX4, SSX4B, CLEC18C, MRM2, VN1R1, TPST2,
RP5-925F19.1, ETV5, ANO1, THOC3, DNM1P46, TSPY3, SLC30A6, RP3-416J7.1, LGMN, HNRNPA1P65, PSMC4, ARMC9, RP11-887P2.3, CTB-162E12.1, FANCL, ASS1P10, PAMR1, RP11-510M2.7, TUFT1, RP11-191H23.1, WDR20, EIF4EP2, IFRD2, PAFAH1B2, B3GAT3P1,
CTD-2583A14.9, ANXA2P2, PUDPP1, MRPS5P4, GCSHP4, RALB, RSPRY1, MTND4P31, GAL3ST1, VWDE, KASH5, REDIC1, AC104651.2, R3HCC1, SINHCAF, SPRYD7, SMURF2, YWHAZ, SNTN, COPB1, OR7E122P, EEF1A1P38, GCNT1, FYTTD1, RP11-574E24.3,
RP11-241F15.5, SKIDA1, GPC3, DDX52, POGLUT2, SPATA31F3, CRIPTOP7, GBP5, F7, RP11-235P11.1, ACTBP2, FAM8A4P, EDAR, TRBVA, CA4, MYF6, YWHAZP5, HARS2, LIM2, RFXANK, RP3-419C19.2, FTSJ3, FEZF1, RBMXP4, NDUFS2,
RP11-423H2.1, AC129778.2, EFNA5, IL6R, CTD-2315A10.2, RP11-848P1.9, OCLN, SNRPFP1, TBC1D22B, SLC31A1, PGM3, RP11-368J22.2, LDLRAD1, SUPT16H, OR13A1, OTX2, RDH11, DMBT1L1, KRTAP9-6, SPRY3, THRSP, PIGF, LYL1, MTHFD1L, SUPT16HP1,
DNAJA2, EIF2S3, PRTG, OPN1SW, RLIM, GPI, NUDT19P3, SPRED3, MMADHC, CPTP, PGCKA1, ATP6V1G1P6, NIPSNAP1, HP, C1GALT1C1, G3BP1, GMFG, WFDC8, KLHL18, SALL4, SHISA2, FOXE3, ITGB3BP, CFAP300, ANKRD13A,
TMEM170A, EGLN3, M1AP, HMGB3P2, BCAR3, AC141586.5, ALDH3A1, CAPN6, SHISAL2B, RP11-217O12.1, AMHR2, CXCL1, HPSE2, CTD-2116N17.1, DEUP1, EXOSC7, MTND1P34, CTD-2384B9.1, AKR1B1P8, EIF4E, ZNF518B, TMEM263, WWC3, ENAH, FBP2,
TYK2, IRF2, RPUSD1, RP11-293I14.2, DNAI4, RPL15, TMPRSS4, RP11-746P2.6, NXT2, LGMNP1, RAB3B, POFUT4, MSANTD4, RP11-753E22.3, BNIP3P10, CHP1, C1RL, MRE11, SIKE1, MZT1P1, PSMB1, NOS2, NRIP3, STIP1, RPS16P9
